RNASE1
Homo sapiens, miEAA, NPInter mature

microRNAs (8):
hsa-miR-1255a, hsa-miR-1255b-5p, hsa-miR-1321, hsa-miR-30c-1-3p, hsa-miR-377-3p, hsa-miR-4256, hsa-miR-639, hsa-miR-92a-2-5p
